weight loss
Mus musculus (genes given as human orthologs), Harmonizome dataset MPO Gene-Phenotype Associations

Reduction inexisting body weight. (Human Phenotype Ontology, HP_0001824)

Link: http://www.informatics.jax.org/searches/Phat.cgi?id=MP:0001263
Set type: phenotype
Association: gene-phenotype associations from phenotyping studies of knockout mice
Measurement: association by various assays depending on phenotype

Genes (244):
PLA2G6, PPARGC1A, ID4, CAV1, BACE1, PTPRS, NPC1, ZMPSTE24, CNR1, NR3C2, TLR2, ABL1, FOXN1, PGLYRP3, PLG, SLC12A1, IL2RB, NOTCH3, BCL2, CYCS, CCDC88A, NDUFS6, BCR, FOXP3, SERPINE1,
SFTPD, OTC, GPR132, BDNF, MPV17, ADH1C, SELE, SOCS3, MEFV, CHRM3, NRAS, RYK, MAPT, SKIL, TWIST2, EDNRB, ELF3, RAB8A, ELOVL4, DUSP1, EEF1A2, TPP2, COL19A1, HIP1, CTSF,
HOXC13, MTM1, TIMP1, COQ9, VDR, IL2RA, CERS1, CNTN1, SLC6A19, FZD4, PKD1, MECP2, ID2, RIGI, MED30, PSAP, ALPL, CTSV, TP73, CNP, GNAI2, EGFR, GAL, DST, AIRE,
ADCYAP1, LHX3, HAMP, EREG, ERCC2, NRG1, LMNA, FOXJ1, CTSC, RAB27A, CACNB4, SLC7A7, GABRA1, HPRT1, HEXB, DMBX1, RAG2, NR1H4, RGN, LAMA2, NCOA3, LTB, PARK7, INHBA, ZDHHC13,
CHD2, NDUFS4, TIPE2, IGHMBP2, AKR1B1, COL10A1, PAX7, MCHR1, TET2, HELLS, ATR, BTD, HMGB1, POU4F3, RORC, CDKN2C, SLC40A1, MBD5, GAN, ARIH2, RHBDF1, CFTR, IL10, GBP3, NAGLU,
WASF1, BAG3, COL5A3, PGLYRP1, PLAU, NFE2L2, FSHR, BUB1B, GIMAP1-GIMAP5, RND3, DNAJC5, APLN, PKP3, HRC, SELP, SCN1A, CYLD, NAV2, HYDIN, NDFIP1, KRT1, PIK3CG, APRT, NFIX, GSTZ1,
MPZL3, RELB, ENG, TNIP1, GALC, PTHLH, PDYN, ATP7A, PFDN1, HEXA, MMP7, TERC, POLG, FAH, PTRH2, PDSS2, TRPV5, CD151, KCNQ1OT1, ATP2A2, TPMT, PRX, BCS1L, PGLYRP4, TP53,
SCNN1G, INHA, CAVIN3, ANXA1, SCGB1A1, CLDN1, STX11, ALOXE3, LEPR, RB1, CCR2, ADAM17, FTO, TSLP, ABCC4, IL1R1, HNF1A, SLC19A3, KITLG, ATXN1, TRAF2, DGAT2, NPC2, PTGS2, HTR3A,
SLC4A1, KIF26A, GLB1, BMAL1, EGR2, BHLHA15, DCR, INPP5D, SCN2A, AQP2, ATXN1L, SHARPIN, DSG3, AHR, HMOX1, GOLM1, ATP8A2, PGLYRP2, TWSG1, TCIRG1, SFTPC, NKX2-3, MMP14, WWOX, IL2,
ATXN7, PI4K2A, IRS2, PRF1, NOD2, DAB1, TGFB1, DERL2, OSTM1, PURA, NFKB2, ACTN4, PARL, CUX1, CD74, UCHL1, HTT, IL4R, IKBKE
